PPARA (peroxisome proliferator activated receptor alpha)
Homo sapiens, ChEA3 tissue library, upper GI

Content: genes co-expressed with the factor in samples of this tissue

Co-expressed genes (300):
RP11-93O17.2, FADS3, ZNF26, SHOX, PLEKHA3, ARID3A, RIC8B, SLC2A4, SYT14, RP11-179A10.2, PRCP, SLC3A1, OSBPL6, MYOG, NR6A1, PCDHGA10, ME2, SLC13A5, TRIM41, GPM6A, RP5-994D16.11, AC006509.7, MIXL1, ADAM17, ZNF268,
WIPF3, TPH1, SLC30A7, NTNG1, TTC39C, MIA2, OR9Q1, PCDHB1, PCNX2, CTD-2299E8.1, PLD5, SPATA4, SLC60A2P1, GCNT4, RP11-617J18.1, GRIN2A, GTF2IP13, NABP1, CDIN1, SCIN, PPM1N, BICC1, EYA1, RP11-484L7.1, RP11-154D6.2,
SRGAP1, ARHGEF26, PTEN, LCMT2, TTC19, ZBTB20, RDH11, HMGN1P14, TRABD2A, PLCE1, PRRG3, TMEM106B, SCYL3, BAP1, DCD, RP11-229P13.2, GMFB, SPATA17, SIX3, HTATSF1P1, HS3ST1, WDR43, USP8, ZNF70, SLITRK2,
GIGYF1, SDC3, APOOL, ANKRD1, AVL9, CCNI2, RP11-290O12.1, SULT1A1, RIT1, SLX4IP, RP11-628J14.1, USF1, ATAD3C, MSR1, ZNF397, SINHCAFP3, NKX3-1, RP5-928E24.4, RP11-354K4.1, ZNF414, ZNF426, KLLN, AC000367.1, SENP5, SENP7,
NOG, COX7B, UGT2B11, LRTM1, CACNA1A, PLA2G4C, RPSAP48, CADPS, RP13-93L13.2, GBP1P1, GSTM3, UBE2W, RP11-694O4.1, ZNF280B, MIMS1, SRSF6, CRB1, RP11-325O24.5, RP11-217O12.1, RP11-38O23.4, ADH6, HEPACAM, FGF8, CARD8, MACC1,
ZNHIT1, GABBR2, ESRRB, MMAB, IREB2, PARD6B, RPS3AP46, SOCS2, RIC3, KLHL34, RP11-480O10.2, MAFF, NMD3, KAT7, RP11-24B13.2, UBXN6, TULP4, CPEB1, BMPR1B, CTD-2062F14.2, NPM1P40, RNASEH2B, BZW1, AC008810.1, AL135745.1,
CHMP3, ZNF7, L2HGDH, FOXP1, GDPGP1, RP11-334E6.2, GJD2, HS3ST3B1, B3GAT2, FAM107A, BTBD7P1, BROX, ZNF83, TNRC6B, EEF1A1P31, PGBD4, BTN3A2, LMOD3, DPP6, RBM22P2, TFDP2, FGF12, ZNF688, RP3-455H14.1, MIX23,
MAEA, CDH6, ZNF100, UBE2D4, MAST4, TTC39B, FAM124A, CAMK2B, YIPF4, KCNJ3, KANK1, LMO3, SLITRK4, PAX5, TMTC3, MTO1, PLA2R1, KPNB1, PIAS2, IRF2BPL, SEZ6, RNF152, CNNM2, TIMM50, PCDHA5,
ZNF557, NEUROD2, FBXO33, RP11-22C8.1, RPGRIP1, EMX2, CHST12, SPG7, PAN3, CNTLN, RP11-536C10.14, APOBEC3D, FBXL18, TNFRSF13C, MARCHF6, AC109486.1, ZNF302, CPB1, SCAND2P, CA14, RAD54L2, RPS14P4, PDK1, ZSWIM1, ASB8,
ITGAX, SRGAP2B, RP11-358L22.2, LYPD4, KIAA1210, GPR35, HMGB1P32, SHH, EIF3KP3, RGS16, DPPA4, ATP5F1A, LLNLF-187D8.1, MTHFD2P1, TRBVB, MLLT3, NCALD, ERBB3, USP28, SLC24A2, H4C15, REX1BD, PSMB9, RPS26P8, PRRT2,
CNOT6L, NAALADL2, RAPGEF4, HSPA4, NDUFS5P5, OR2AH1P, RP11-113I24.1, BTBD9, RP1-34L19.1, TMEM144, CNKSR2, USP27X, EIF3LP3, RP11-677O4.4, SLC25A48, PA2G4P1, SOX11, GTF2H5, HNRNPA1P54, HSPE1P16, PDGFA, CDC42SE1, DPPA3P2, AC004386.4, RPL32P28,
OR4C50P, RNF122, RPSAP67, IL5RA, C10orf67, LRRC69, CHST5, DYTN, GPR85, LYRM1, DMWD, BCDIN3D, RGS12, BACH2, MTA2, RP4-569D19.5, RNF6P1, EFR3B, DCUN1D3, EML6, DBN1, KLHL30, ZNF121, AC005351.1, KXD1
